Organism: Homo sapiens
Source: ChEA3 tissue library, ovary
Content: genes co-expressed with the factor in samples of this tissue

Co-expressed genes (300):
LRRIQ3, RP11-276H19.4, ZNF860, RP11-468N14.4, ERICH3, IGHD3-10, ANKS1B, MTMR7, RP11-79C6.1, RP11-932O9.3, IGHD2-15, ALKBH8, RP11-536C10.2, RP11-600G3.1, MAGI3, TRAJ54, DEFB133, WI2-2373I1.1, FADS6, KB-1125A3.14, OR4A9P, CH17-223I5.10, RP11-313I2.6, FSCN1P1, BPY2,
BPY2B, BPY2C, IGHD3-3, OR8J3, DAW1, DEFB113, SIM1, OR8I4P, RP11-485B17.3, IGHD3-9, SERF1AP1, TRAJ61, RP11-417P24.1, CTD-2206N4.1, RP11-12M9.4, RP11-16L9.1, AC008746.9, MAMSTR, NLRP11, IGHD2-8, ZNF567, RP11-474O21.2, XXBAC-B562F10.12, RP11-397D21.1, HSP90AB4P,
PAX3, RC3H2, RP11-485B17.5, PRMT1P1, RP11-465N4.2, UBE2Q2P8, KRTAP19-6, CTC-312O10.2, MYBPC3, KRTAP20-1, RP1-81D8.6, CTD-2132H18.3, TRAJ58, RP5-1125M8.3, AC254944.1, KRTAP17-1, TRAJ52, TRGV11, ACYP2, RP11-817O13.1, TRAJ9, TRGJP, SLC6A9, STARD13, NF1P3,
MDFI, GPM6BP3, KRTAP9-11P, RP11-299H22.4, GLUD1P5, KRTAP22-1, RP11-480G7.2, AE000660.21, PRR20FP, IGHD2-2, ZNF256, TRAJ41, RP11-88H1.1, IGLJ6, ACER1, NPS, CTD-2576D5.2, TRAJ57, IGLV3-2, NMNAT3, IGHD3-16, CTB-55P19.1, TMEM185A, RP11-12P19.2, ADAM1B,
RP11-282M24.1, IGLJ4, IGKV2-36, PDE2A, RP11-536C10.15, IGKV2D-36, RP11-467N20.11, DEFB114, RP11-528M18.3, RP11-244H3.4, RP11-56L13.6, RP11-436P7.2, ID2, KRTAP4-3, RP11-386D6.3, RP11-286H14.1, IGHD3OR15-3A, IGHD3OR15-3B, RP11-472F19.1, MEF2AP1, TRAJ8, DEFB112, RP11-536P16.8, IGLJ5, RP11-212D3.2,
RP11-467N20.6, RP11-716D19.1, RP11-13L2.1, RP11-626K17.2, AC009963.4, NALCN, RP11-349N19.2, RP11-19P22.6, RP11-143N13.4, TRAV9-1, SLC9B1P1, H2ACP1, RP11-536P16.4, IGHV3-50, RP11-163E9.2, KRTAP12-3, RP1-73A14.1, JMJD7, RP3-357I16.1, TRAJ34, DUX4L29, WDR59, RP11-453N3.7, SYTL5, AC127391.3,
RP6-14C6.3, FRG2GP, COX17P1, RP11-651H2.1, GU182338.2, KRTAP9-1, FXYD6P3, TRAJ47, IGHJ1P, GYPA, OR5J7P, PPFIA3, KRTAP19-2, TRAJ53, RP11-229C3.4, KRTAP21-3, FCHO1, RP11-281H11.2, RP11-683L23.6, RP11-529J17.5, AP1B1P2, RAB25, RP11-285A15.1, SLC60A2, CHCHD2P6,
ANKMY2, RP11-524L6.3, RP11-80F22.16, RPL36P1, RPL22P5, RP11-31A23.1, BMS1P7, RP11-292K15.1, RP11-665E10.3, RP11-586K12.7, TRAJ46, KRTAP9-7, KRTAP19-9P, RP11-480G7.3, RP11-165D20.1, RP1-53C18.3, RP11-295P22.3, WI2-2221J1.1, RP11-56O18.1, RP11-378N18.1, CST9LP1, RP11-139F9.1, SCGB1D5P, KCNH4, RP11-174C7.1,
RP11-102D18.1, CTD-3073N11.7, RP11-275N1.3, RP11-745K9.2, RP11-471J7.1, CTD-2526A2.6, RP11-384D10.1, RP11-453D21.1, KRTAP27-1, MTND2P25, CTD-2194M22.1, AC096649.1, ZNF777, CYCSP22, RP11-449I17.9, RP3-354N19.1, RP11-510N19.2, RP11-790I12.4, RP1-253B10.2, LTBP1, RP11-960H2.1, RBMY1J, RP11-529A4.15, CHEK2P4, RP1-66C13.1,
RP11-197P3.1, RP11-144A16.5, AC093162.3, RP4-657M3.2, AC005626.3, PYY3, RP5-1193P9.2, RP11-368E13.1, RNF138P2, SS18L2P2, RP11-42I10.3, RP11-2P2.1, FUNDC2P3, GLRXP1, RP11-424E7.5, AC132479.4, RP11-802H3.1, PRELID3BP2, OR4R1P, RP1-20I3.3, AC005176.1, CTD-2533K21.1, RP11-380I20.2, UBE2V1P10, IGHD2OR15-2A,
IGHD2OR15-2B, RP11-488I4.2, RP5-1014O16.10, RP11-443C10.3, RP11-61K20.1, RP11-221H10.1, TRAJ60, RP5-1077B9.5, TRAJ48, OR4A44P, AC009784.4, RP11-502F1.2, RBMY1F, CH17-184J24.5, MED13P1, AC114755.2, GOLGA6L16P, TRIAP1P1, IGHVIII-5-1, RP5-1014O16.9, TOMM22P2, RP13-483F6.2, RP11-23B5.2, KRTAP19-4, RP1-69E11.3,
RP11-350G8.4, RP11-822P1.1, RP11-408E5.8, RP11-429G17.2, RAC1P8, IGHVII-1-1, RP11-144A16.4, RP11-415H23.4, ZNF736P11Y, RP11-132E11.3, OR4A2P, RP4-668E10.2, AC006328.9, CTD-2533K21.2, REREP1Y, OR1AC1P, CYP3A54P, TIMM9P3, RP13-34L8.8, RP4-668E10.3, TRAJ37, IGHVII-51-2, NMTRS-TGA3-1, RP11-148O7.2, GS1-309P15.3

Transcription factor: ZNF211 (zinc finger protein 211)
